# positive regulation of isotype switching

Organism: Homo sapiens
Source: miEAA, miRPathDB GO Biological process mature

microRNAs (2):
hsa-miR-145-5p hsa-miR-503-3p
